PMC7098960 F2
Homo sapiens, Enrichr library PFOCR Pathways 2023

Study: PMC7098960
Set type: genes read from a pathway figure of a published paper
Resource: https://pfocr.wikipathways.org/

Genes (11):
IL10RA, IL12RB1, IL18, MGAT5, NOD2, STAT3, TIRAP, TLR2, TLR7, TRAF6, TYK2
